Organism: Homo sapiens
Source: Enrichr library DisGeNET
Set type: genes associated with a disease
Resource: https://www.disgenet.org

Genes (12):
ATG5 CAV1 CCN2 CCR6 DNASE1L3 HLA-C HLA-DRB1 IL12A-AS1 IRF5 KIAA0319L STAT4 WDR11

Gene list: Scleroderma, Limited
